Phenotype: Central cyanosis
Species: Homo sapiens
Database: Human Phenotype Ontology gene annotations
Description: Generalized bluish discoloration of the body and the visible mucous membranes, which occurs due to inadequate oxygenation secondary to conditions that lead to an increase in deoxygenated hemoglobin or presence of abnormal hemoglobin.
Identifier: HP:0034032
Parent terms: is a Cyanosis

Genes with this phenotype in their diseases (1):
- ADAMTS19 (ADAM metallopeptidase with thrombospondin type 1 motif 19): cardiac valvular dysplasia 2 (OMIM:620067, 1/4)
